# 15869706-TableS2

Organism: Homo sapiens
Source: Harmonizome dataset GeneSigDB Published Gene Signatures
Set type: PubMedID
Association: gene-PubMedID associations by PubMedID of publication reporting gene signature
Measurement: association by data aggregation

Genes (643):
HGF, IFNW1, SLC22A3, AHNAK, NPAT, CUL3, CLIC2, BNIP1, DLC1, MAPK12, NRCAM, ZBTB7C, HSPA2, HMGB3P1, RRP7A, HR, TRBC2, EXOG, TAPT1, FCGR2C, WFDC1, ITGAL, ZSCAN18, HPGDS, COL15A1,
C8A, CXCL2, ADCY10, GK, SPDEF, ITGB5, IGKV1-13, SAMD9, S100A7, HK2, CDC42EP2, TBC1D13, IGHV3-7, PCDH9, GGT1, PRDM9, TAPBPL, ISG20, HLA-J, CCL13, TRDN, TXLNGY, APC, FABP7, TNXA,
ELN, MSC, HNMT, TRHDE, MMP3, CXCR4, SLC27A2, AZGP1, ASPH, ST8SIA5, IGHM, GOSR2, GAS1, IGF1, PPP1R16B, IGKV1D-8, JAG2, HABP4, RNF32, ODAM, C1QA, MAP3K1, CXCL5, HLA-DMB, IL6,
PCYT1B, SRPK3, DFFB, RAD21L1, C1QB, COL3A1, CXCL6, LMAN1, CALML3, PECAM1, NBR2, ZNF215, CD300A, COL1A2, NR1D1, GPM6B, HTR7, MAGEH1, PPP2R5C, GUCA2B, ZNF235, TUBB2B, CH25H, MYF6, MUC5B,
PDPN, HEMK2, FMO1, HPN, AQP8, CPA3, ZSWIM8, H2AX, CTDSPL, CHRND, IGLL5, NDUFA7, GAS7, LCP2, CD53, PDGFRA, ETV1, PDLIM4, SLC9D1, IGHV3-21, SLC6A11, GLIPR1, SLC26A3, CCN4, ICAM1,
ADGRL3, ELOVL6, GZMB, CD7, IL7R, GYS2, DIO2, PTGDS, SLC7A8, DRD4, RTP4, CRIM1, P2RX5, ITGA1, MMP11, MDM2, SPATA31C2, IGHV1-69, TMEM176A, CDK5, LRCH1, GZMA, SOD2, AMDHD2, RUNX1,
PDE4B, BIN2, DIAPH2, CYP3A5, RIGI, FRZB, CYFIP2, SOCS1, CRHR2, EMP3, RNASET2, FADS2, SNAP23, PMP22, VCAM1, B4GALT6, CXCL8, CD180, CPEB1, CD209, COL6A1, TAP1, PTPN20, SLCO2B1, TCF4,
SGCG, CDKN1C, ADAM12, FGF18, RHAG, ZIC1, CAMK2B, COL10A1, HLA-C, C4B, DLX6, SLC13A1, CACNB2, FKBP5, TFAP2B, FAM124B, CLCF1, TTC21B, CHN1, SEMA3E, CAMK2A, RPL23AP22, SLC35F5, PRSS23, PTGIS,
ABCB11, CLIP4, ADGRE2, C1R, IL21R, PTGS1, CALML5, BTK, IGHV1-2, TFF3, CORO7, ZNF257, MXD1, FMO3, STEAP4, MKRN7P, SLC2A3, LUM, SLC4A3, RRP12, NPY2R, IGLL3P, TGM2, FGFR3, TLR1,
RASGRF1, MAGEA1, TRIM31, IGKV3-20, AVP, KCNJ12, ELMO1, ID2, CSRNP3, LAG3, CTNND2, F13A1, FYN, TXNIP, LARP4B, EVI2B, ST18, KCNE5, MAN1A1, MAGEC1, HLA-DQA1, ZNF287, FOXN1, ITGAM, ELL2,
TRO, RGS4, C1S, PITX2, HLA-B, CLCN7, DOCK10, ASRGL1, FBLN5, APOC2, MSRB1, FGF3, PCDHGC5, NHLH2, HLA-DMA, PLAAT4, ALOX15B, HOXD12, MUC7, PHOX2A, DDX43, H3C2, IGLC2, NGFR, CLSPN,
GABBR1, EPRS1, NRN1, COL5A2, PGGT1B, PLXNC1, GNLY, HLF, SYT1, ZXDB, PYY, PTPRC, GPER1, IL15RA, IBTK, DEPP1, WNT6, BIN1, NECTIN1, GIMAP6, FOXD1, EFCAB11, RARRES1, CYBB, OGDHL,
DYSF, IGLJ3, EFCAB13, IGHV3-72, SLC15A2, HLA-DQB1, XCR1, ATP11A, IGHV4-61, SPARC, MFSD12, RGS1, MS4A4A, SLC6A15, OBSL1, EPHA7, LMO4, LIG4, BCHE, EFEMP1, CREB3L1, HLA-DQA2, BTN3A2, FCGR2B, RAPGEF3,
ZBED2, HLA-DRB1, IFIT1, EMC1, CDYL, IBSP, NKG7, SIRT4, POU2AF1, CELSR1, CCL2, SORCS3, TIMM17A, CD69, TRIO, ADAMTS5, LILRA6, GLDC, AOAH, CACNA2D3, MUM1, ARHGAP15, CFD, APBA2, AK2,
KIF26B, SERPINF1, CCL18, RNASE6, NFKB2, IGFBP2, PTPRM, P2RY14, FEZF2, ADIRF, PRKCB, PALM2AKAP2, CDH11, TIMP3, SLC6A3, KIF17, BCAM, SERPINB9, NEFH, DMBT1, LAMA2, ZXDA, ADGRB3, BCAN, HLA-DRB3,
PRR16, PTPN22, OTOF, IFIH1, LCP1, TLK1, CYLD, ADGRG6, TNFRSF4, KYNU, CXCL1, IFI30, CPM, NNMT, TP53AIP1, ISLR, NCF1, TAF13, APOC1, NDRG4, GRIK4, CCN2, SLC39A2, HTR2C, ZNF124,
SS18, CLDN3, AEBP1, KLRC1, ABCB1, BUB1, DENND5B, GTF2F1, CHRNA4, HLA-DPA1, MED8, PAX8, CDH5, MMP12, EIF3F, STAM2, IGKC, MAGEB1, TSHR, CSF3, GRM8, ACAP1, MEF2C, C4BPA, KLRD1,
COL9A3, IGHV3-30, MYH7, CXCL9, SMARCA4, PADI3, ASPN, ZEB1, SYNE1, BHLHE41, IGHG1, RNF128, ISG15, SLA, SV2A, HLA-DRA, SORBS1, SRGN, IDO1, CCL21, CDH15, MARCO, MOCOS, IGHGP, ADAM8,
PLK2, GLUL, GM2A, GNA14, ITGAX, GPT, TTLL4, AR, HERC2P3, IFI44L, HHIPL2, MEP1A, RRAGD, SNX10, GNAO1, CHST12, MSTN, ODF2, MLXIP, GGTLC1, ATP2A3, GABPB1, MIR650, PTPRN2, ZNF667,
PTP4A1, MYO7A, CD52, CCL5, PDLIM3, SLC6A8, LIMK1, NMNAT2, NAV3, SLC49A3, HLA-G, ABCF2, CLIC4, IL33, FNDC11, RGS9, HILPDA, LYZ, ZFP36L1, EPB41L3, BRF1, MXD3, TMEM144, TRAF3IP3, CLIC5,
ACADL, CYP26B1, SULF1, LTB, EIF1AY, IL18R1, TRIM2, CD14, EGFR, WARS1, UPB1, TMEM176B, PRIM2, BTN3A3, RND1, TPSAB1, IGLV4-60, IGKV1D-17, PLA2G2A, SLC19A1, PTH2R, DBP, TGFB2, IGHV4-34, CXCL12,
STAT2, CRLF1, IGKV1-37, IGHV3-9, CD4, CFB, IGHV3-23, LST1, COL19A1, PALS2, STAT1, RADX, ENPP2, LIF, FGFR1, EHMT2, SAP30, GLRX, FYB1, TRGC2, IGKV4-1, LILRB2, CALD1, VCAN, IGLV3-10,
AFDN, CEP170P1, MRPL41, AKAP6, GJA9, WDR48, CSF1R, CACNA1S, ICAM3, CD247, ABCB9, KRT7, SAMSN1, PLCL2, CD163, PPFIA4, GREM1, FUT9, PNPLA3, RHOF, RGS2, FCHO1, DAZ4, SERPING1, GBP1,
FCGR3B, SLC6A14, LAT2, PMCHL1, PTPN12, TRPV6, HRH1, DAPK2, ANKRD6, ARHGAP25, CD74, THBS1, APOE, ZMYM6, CXCL13, MRC2, DUSP4, HLA-DPA2, INSL3, CSRP2, RPS20, HCG9, AIF1, FBXO17, ADA2,
TFPI2, MEOX2, CORO1A, CYP19A1, SGCD, FOXO3, TRPC2, DDO, FXYD6, PIN1, IGLV3-25, PDE2A, IGHA1, PSMD5, OSGIN1, FNDC8, PAWR, FCRL2, P2RY2, ACACA, SLIT2, RARG, ARHGDIB, CACNA1G, PFKFB2,
POU6F2, HPGD, ANO10, ALDH1L1, IL1R2, NMU, FBXO40, IGLV3-19, H2AC4, CPSF1, RARRES2, PI3, FRMPD1, CAMK1G, CTSW, SOCS3, MYLK, EDA

Study: PMID:15869706
Link: http://genesigdb.org/genesigdb/signaturedetail.jsp?signatureId=15869706-TableS2
